Organism: Homo sapiens
Source: GenCC gene-disease validity submissions

Genes (2):
- KRT16 (keratin 16): supportive (autosomal dominant, Orphanet) PMID:8595410
- TRPV3 (transient receptor potential cation channel subfamily V member 3): limited (unknown, Labcorp Genetics (formerly Invitae)) PMID:25285920 PMID:26902751; supportive (autosomal dominant, Orphanet) PMID:25285920

Disease: isolated focal non-epidermolytic palmoplantar keratoderma
Identifier: MONDO:0014622
